Deep palmar crease
Homo sapiens, DisGeNET, all sources

UMLS: C1857539
Class: Finding

Score 0.1 to 0.3 (23):
ATP6V1B2, BRAF, CTNNB1, MTOR, HNRNPK, HRAS, KCNH1, KRAS, MAP2K1, MAP2K2, PTPN11, SOS1, RBM10, PLA2G6, AIP, ZEB2, ATP6V0A2, SLC25A24, ASXL2, TBL1XR1, GPR101, KCTD7, ASXL1
